Compounds and their targets, Probes & Drugs
Organism: Homo sapiens

PD217238: CA1 (biochemical pActivity 5.02); CYNT (biochemical pActivity 6.5); CA2 (biochemical pActivity 6.69)
PD081103: CA1 (biochemical pActivity 5.05); CA2 (biochemical pActivity 7.45); CA4 (biochemical pActivity 7.0)
o-Methylcyclohexanone: CA1 (biochemical pActivity 5.07); CA4 (biochemical pActivity 5.05); CA2 (biochemical pActivity 6.38)
PD218706: CA1 (biochemical pActivity 5.08); CA2 (biochemical pActivity 8.3); CA9 (biochemical pActivity 6.52)
P-Anisic acid hydrazide: CA1 (biochemical pActivity 5.11); RORC (biochemical pActivity 5.55); CA2 (biochemical pActivity 5.24)
PD218434: CA1 (biochemical pActivity 5.12); CA2 (biochemical pActivity 6.42); CA4 (biochemical pActivity 5.06)
PD218439: CA1 (biochemical pActivity 5.19); CA2 (biochemical pActivity 5.46)
PD182244: CA1 (biochemical pActivity 5.3); CA2 (biochemical pActivity 6.73); CA4 (biochemical pActivity 6.52)
PD186955: CA1 (biochemical pActivity 5.35); CA2 (biochemical pActivity 5.06); CA9 (biochemical pActivity 5.02)
Methyl 2-ethylhexanoate: CA1 (biochemical pActivity 5.36); CA2 (biochemical pActivity 5.69)
PD171160: CA1 (biochemical pActivity 5.47); CA9 (biochemical pActivity 6.46); CA12 (biochemical pActivity 6.98)
PD181323: CA1 (biochemical pActivity 5.55); CA9 (biochemical pActivity 6.83); CA2 (biochemical pActivity 7.12)
PD217284: CA1 (biochemical pActivity 5.61); CA12 (biochemical pActivity 7.39); CA9 (biochemical pActivity 6.27)
PD217286: CA1 (biochemical pActivity 5.82); CA12 (biochemical pActivity 7.58); CA9 (biochemical pActivity 6.74)
PD217261: CA1 (biochemical pActivity 5.87); CA9 (biochemical pActivity 7.29); CA12 (biochemical pActivity 8.33)
Azide: CA1 (biochemical pActivity 5.92); CA15 (biochemical pActivity 5.07)
PD186603: CA1 (biochemical pActivity 5.98); CA2 (biochemical pActivity 6.37)
MUD: CA1 (biochemical pActivity 6.0); CA12 (biochemical pActivity 7.27); CA9 (biochemical pActivity 6.43)
CYANATE: CA1 (biochemical pActivity 6.15); CA15 (biochemical pActivity 4.56); CA2 (biochemical pActivity 4.52)
HYDROSULFIDE: CA1 (biochemical pActivity 6.22); CA2 (biochemical pActivity 4.4)
NaHS: CA1 (biochemical pActivity 6.22); CA2 (biochemical pActivity 4.4); TRPA1 (activator)
PD217886: CA1 (biochemical pActivity 6.26); CA2 (biochemical pActivity 6.63); CA9 (biochemical pActivity 6.62)
PD188542: CA1 (biochemical pActivity 6.26); CA9 (biochemical pActivity 4.27); CA2 (biochemical pActivity 8.01)
PD218302: CA1 (biochemical pActivity 6.3); CA2 (biochemical pActivity 6.51); CA4 (biochemical pActivity 6.7)
PERFLUOROPHENYL SULFAMATE: CA1 (biochemical pActivity 6.38); CA2 (biochemical pActivity 6.95); CA9 (biochemical pActivity 7.33)
PD082418: CA1 (biochemical pActivity 6.44); CA2 (biochemical pActivity 7.78); CA4 (biochemical pActivity 7.62)
PD182596: CA1 (biochemical pActivity 6.48); CA2 (biochemical pActivity 5.03)
PD218127: CA1 (biochemical pActivity 6.6); CA2 (biochemical pActivity 7.44); CA4 (biochemical pActivity 7.12)
N-Sulfamoyl-azacycloheptan: CA1 (biochemical pActivity 6.79); CA2 (biochemical pActivity 6.88)
Hepsulfam: CA1 (biochemical pActivity 6.84); CA9 (biochemical pActivity 8.0); CA2 (biochemical pActivity 8.1)
PD188538: CA1 (biochemical pActivity 7.1); CA9 (biochemical pActivity 7.0); CA2 (biochemical pActivity 8.03)
N-(pentafluorophenyl)sulfamide: CA1 (biochemical pActivity 7.47); CA2 (biochemical pActivity 7.5)
PD218338: CA1 (biochemical pActivity 7.62); CA2 (biochemical pActivity 7.55); CA4 (biochemical pActivity 7.21)
(4-Chlor-phenyl)-sulfamide: CA1 (biochemical pActivity 7.72); CA2 (biochemical pActivity 7.82)
N-(4-Hydroxyphenyl)aminosulfonamide: CA1 (biochemical pActivity 7.8); CA2 (biochemical pActivity 7.92)
PD129782: CA1 (biochemical pActivity 8.02); CA9 (biochemical pActivity 6.74); CA2 (biochemical pActivity 7.06)
N-[4-(trifluoromethyl)phenyl]sulfamide: CA1 (biochemical pActivity 8.1); CA2 (biochemical pActivity 8.15)
PD129797: CA1 (biochemical pActivity 8.34); CA2 (biochemical pActivity 8.96); CA9 (biochemical pActivity 7.75)
METHOCARBAMOL: CA1 (inhibitor; biochemical pActivity 7.6; drug target)
PMID30074415-Compound-20: CA12 (biochemical pActivity 4.02); CA9 (biochemical pActivity 5.17)
